# negative regulation of feeding behavior (GO:2000252)

Organism: Mus musculus
Source: miEAA, GO Annotations indirect mature

microRNAs (11):
mmu-miR-19b-3p, mmu-miR-24-3p, mmu-miR-297a-5p, mmu-miR-301b-3p, mmu-miR-34b-5p, mmu-miR-466d-5p, mmu-miR-466i-5p, mmu-miR-466k, mmu-miR-466l-5p, mmu-miR-503-5p, mmu-miR-96-3p
